# cytoplasmic lattice

Organism: Canis lupus familiaris
Source: Gene Ontology annotations
Aspect: cellular component
Evidence codes: IEA electronic annotation; ISS sequence or structural similarity

Fibrous structures of the mammalian ooplasm that store ribosomes and maternal proteins in insoluble form to prevent their degradation, activation and nuclear transfer.

Genes annotated directly (3):
- A0A8I3NCT1: located in, IEA
- PADI6 (peptidyl arginine deiminase 6): is active in, IEA | located in, IEA
- OOEP (oocyte expressed protein): is active in, ISS

Identifier: GO:0140095
Parent terms: is a intracellular membraneless organelle; part of ooplasm
